Organism: Homo sapiens
Source: miEAA, miRWalk GO mature

microRNAs (14):
hsa-miR-425-3p, hsa-let-7b-5p, hsa-miR-1226-3p, hsa-miR-16-5p, hsa-miR-32-5p, hsa-miR-222-3p, hsa-miR-484, hsa-miR-193b-3p, hsa-miR-1301-3p, hsa-miR-423-3p, hsa-miR-320a-3p, hsa-miR-186-5p, hsa-miR-615-3p, hsa-miR-27b-3p

microRNA set: GO0006475 internal protein amino acid acetylation
